# Cardiac Autonomic Neuropathy

Organism: Homo sapiens
Source: Harmonizome dataset DisGeNET Gene-Disease Associations
Set type: disease
Association: gene-disease associations curated from genetic association studies
Measurement: genetic association by data aggregation from genome-wide association and other genetic association studies

Genes (11):
- ALB (albumin)
- CD34 (CD34 molecule)
- DNMT1 (DNA methyltransferase 1)
- FGF21 (fibroblast growth factor 21)
- GPX4 (glutathione peroxidase 4)
- HP (haptoglobin)
- OR10A4 (olfactory receptor family 10 subfamily A member 4)
- P2RX3 (purinergic receptor P2X 3)
- PROM1 (prominin 1)
- PTH (parathyroid hormone)
- TTR (transthyretin)

Link: https://www.disgenet.org/browser/0/1/0/C1740787
